Organism: Sus scrofa
Source: Gene Ontology annotations
Aspect: biological process
Evidence codes: IEA electronic annotation

Genes annotated directly (2):
- EMP2 (epithelial membrane protein 2): involved in, IEA
- FLOT1 (flotillin 1): involved in, IEA

Further genes annotated to more specific terms (5):
CAV1, CAV2, CAV3, IQGAP1, PACSIN2

GO term: plasma membrane raft assembly
The aggregation, arrangement and bonding together of a set of components to form a plasma membrane raft.
Identifier: GO:0044854
Parent terms: is a membrane raft assembly; is a plasma membrane raft organization
Child terms with annotated genes: caveola assembly (6)
